Compound: PD192401
Species: Homo sapiens
Database: Probes & Drugs

Targets (4):
- CACNA1C (calcium voltage-gated channel subunit alpha1 C): biochemical pActivity 4.79
- CYP1A2 (cytochrome P450 family 1 subfamily A member 2): biochemical pActivity 5.34
- GRM5 (glutamate metabotropic receptor 5): cellular pActivity 8.43
- SCN5A (sodium voltage-gated channel alpha subunit 5): biochemical pActivity 4.91
